# tRNA methyltransferase activity (GO:0008175)

Organism: Mus musculus
Source: miEAA, GO Annotations indirect mature

microRNAs (32):
- mmu-miR-185-5p
- mmu-miR-1928
- mmu-miR-212-5p
- mmu-miR-221-3p
- mmu-miR-222-3p
- mmu-miR-290a-5p
- mmu-miR-292a-5p
- mmu-miR-3064-5p
- mmu-miR-3065-5p
- mmu-miR-3073a-5p
- mmu-miR-3085-3p
- mmu-miR-3087-3p
- mmu-miR-3097-3p
- mmu-miR-3110-5p
- mmu-miR-3470a
- mmu-miR-3473a
- mmu-miR-3473d
- mmu-miR-362-5p
- mmu-miR-466d-5p
- mmu-miR-466i-5p
- mmu-miR-466k
- mmu-miR-466l-3p
- mmu-miR-466l-5p
- mmu-miR-509-5p
- mmu-miR-5125
- mmu-miR-544-5p
- mmu-miR-574-5p
- mmu-miR-674-5p
- mmu-miR-717
- mmu-miR-741-3p
- mmu-miR-7b-5p
- mmu-miR-882
